# PCP/CE pathway

Organism: Homo sapiens
Source: Harmonizome dataset Reactome Pathways 2014
Set type: pathway

Genes (91):
PSMD6, PSMA8, PSMB2, SCRIB, RPS27A, FZD7, WNT5A, PSMD1, PSMC5, FZD3, PSMC4, PSME4, RAC1, PSMB9, SMURF2, PSMB8, PSMB5, ROR2, CLTC, AP2S1, WNT1, PRKCB, AP2A1, RAC3, PSME1,
FZD8, PSMD5, PSMB6, PRKCA, PSMD3, FZD4, WNT11, PSMC6, PRKCG, AP2B1, PSMD7, ARRB2, PSME3, PSMD8, CLTB, PSMD13, UBB, PSMB3, PSMD4, PSMB4, PFN1, PSMC2, PSMA5, PSMD9, PSMD2,
PRICKLE1, ROR1, PSMB1, UBA52, WNT5B, PSMB7, PSMA2, FZD2, AP2M1, VANGL2, RYK, PSMC1, PSME2, AP2A2, SMURF1, RHOA, PSMF1, FZD1, PARD6A, DVL3, UBC, PSMA3, FZD5, DVL1, PSMB10,
PSMA4, DVL2, PSMA6, WNT4, PSMD14, DAAM1, RAC2, PSMA1, PSMD11, PSMD12, FZD6, PSMD10, PSMC3, CLTA, PSMA7, PSMB11

Link: http://www.reactome.org/PathwayBrowser/#/R-HSA-4086400
